# meiotic spindle midzone

Organism: Drosophila melanogaster
Source: FlyBase phenotype annotations (phenotypic class, or the anatomical structure affected)

Genes whose perturbation gives this phenotype (1):
- ssp3 (short spindle 3): ssp3<M3> (spermatogenesis) PMID:32527956; ssp3<M1> (spermatogenesis) PMID:32527956
